Organism: Xenopus laevis
Source: Alliance of Genome Resources disease annotations
Evidence codes: IEA electronic annotation

Associated genes (1):
- txnl4a.S (thioredoxin like 4A S homeolog): implicated via orthology, IEA based on TXNL4A (Hsa)

Disease: Burn-McKeown syndrome
A syndrome that is characterized by bilateral choanal atresia, cranio-facial dysmorphism, hearing loss, heart abnormalities, and short stature.
Identifier: DOID:0080695
Synonyms: bilateral choanal atresia, cardiac defects, deafness, and dysmorphic appearance; BMKS; choanal atresia - deafness - cardiac defects - dysmorphism syndrome; CHOANAL ATRESIA-HEARING LOSS-CARDIAC DEFECTS-CRANIOFACIAL DYSMORPHISM SYNDROME; TXNL4A-RELATED CONDITION
Parent terms: is a syndrome; is a Oculootofacial Dysplasia; is a Facies; is a Deafness; is a choanal atresia
